# cellular response to nicotine (GO:0071316)

Organism: Rattus norvegicus
Source: miEAA, GO Annotations indirect mature

microRNAs (8):
rno-let-7d-5p, rno-miR-1-3p, rno-miR-146a-5p, rno-miR-206-3p, rno-miR-21-5p, rno-miR-29a-3p, rno-miR-320-3p, rno-miR-9a-5p
